Organism: Homo sapiens
Source: Harmonizome dataset DisGeNET Gene-Disease Associations
Set type: disease
Association: gene-disease associations curated from genetic association studies
Measurement: genetic association by data aggregation from genome-wide association and other genetic association studies

Genes (15):
ALB BGLAP CACNA1A COL1A2 DPYD FGA MIF OC90 OTOL1 PPARG PPARGC1A PPARGC1B SIRT1 SRM TP53

Set: Benign Paroxysmal Positional Vertigo
Link: https://www.disgenet.org/browser/0/1/0/C0155502
